SW1088 CENTRAL NERVOUS SYSTEM
Homo sapiens, Enrichr library Cancer Cell Line Encyclopedia

Set type: genes highly expressed in a cancer cell line relative to other lines
Resource: https://portals.broadinstitute.org/ccle/home

Genes (30):
CCL26, SOST, MROH9, PAMR1, PCDHGB7, CSF1, GLIS1, C1orf94, HIGD1B, CCDC102B, KCTD4, CYP2C8, SLC14A1, MMP3, CSMD2, GCK, ZNF471, ROS1, UGT1A8, RSPO3, GALNT15, SFRP2, ASB5, SLC25A18, C1QTNF2,
CHI3L1, CCDC89, CXCL14, KRTAP1-5, HSPB3
